U251 Secretory S2 30609389
Homo sapiens, Enrichr library SubCell BarCode

Set type: proteins located in a subcellular compartment
Resource: http://www.subcellbarcode.org/

Genes (182):
PIGU, PIGN, ITPR2, ZDHHC6, ICMT, CLPTM1L, CLCC1, LHFPL6, SLC27A1, SLC19A2, EMC3, PGAP1, SLC1A1, PHTF2, SEL1L, PCYOX1, ACBD4, TMEM50A, TSPAN15, ERMP1, RELT, ASPH, LPGAT1, GLIPR2, ZDHHC20,
MMGT1, LAPTM4A, EMP2, PLXND1, PTDSS2, PARP16, PLXNA1, RAB5IF, SSR3, OSMR, MARCHF8, TSPAN11, IL13RA2, TAPT1, EMC10, GPC6, CNTNAP1, CLEC2B, PIGP, SREBF2, F3, ALG3, CYP51A1, ELMOD2, ITPR1,
RPN2, ACVR1, RAB27B, SLC33A1, SLC67A1, CLGN, SLC22A4, ADAM22, SCD5, SLC44A2, PIGV, DNAJB14, SHISA4, TAP1, PTPN1, ATP11C, TMEM167B, RAP2B, DERL1, SLC27A3, ARV1, LEPROTL1, DHRSX, XXYLT1, ADAM9,
CLN8, KCNMA1, ERLIN2, NOMO1, MLEC, TMEM38B, EMC2, PIGG, RNF5, STT3A, TMEM256-PLSCR3, LPCAT4, STRA6, SERINC5, BCAP29, JAGN1, TMEM97, TMEM123, SRPRB, TRAM1, SAMD8, GALNT13, DPY19L1, ERLIN1, ALG5,
SOAT1, FZD3, OGFOD3, VAPA, IL17RC, S1PR2, RCE1, MGST2, VMP1, ELOVL4, EI24, CSNK1G3, AIG1, SLC37A4, IKBIP, ELOVL5, MGST1, CGRRF1, ITPR3, PPM1L, HM13, MACO1, SDC4, LRIG3, GPC4,
USE1, NUS1, SPTLC2, THEM6, SLC39A7, OTULINL, SCD, CD9, SLCO4A1, TAPBPL, LHFPL2, BFAR, USP33, CYBC1, EXT2, FDFT1, STEAP2, PRAF2, GJA1, SLC16A4, CANX, NFXL1, MSMO1, CCDC47, TMEM234,
TMEM120A, FADS3, OSTC, C18orf32, SPTLC3, HLA-C, TMTC3, ITGB5, DHRS7B, SSR1, STT3B, DNAJC16, TMX3, ELOVL1, MFSD2A, ALG6, KCNN4, PCDHGB2, AGPAT3, DHRS3, SPRY2, RAB29, FADS1, SYVN1, SEC61A1,
POPDC1, TMTC2, TMEM128, ATP11A, NPY1R, POMK, YIPF5
